microRNA set: positive regulation of DNA-templated transcription (GO:0045893)
Species: Arabidopsis thaliana
Database: miEAA, GO Annotations indirect mature

microRNAs (2):
- ath-miR159a
- ath-miR169a-5p
